# RNA surveillance

Organism: Saccharomyces cerevisiae S288C
Source: Gene Ontology annotations
Aspect: biological process
Evidence codes: IEA electronic annotation

A process that identifies and degrades defective or aberrant RNAs.

Genes annotated directly (2):
- DOM34 (ribosome dissociation factor DOM34): involved in, IEA
- YCL001W-B (uncharacterized protein): involved in, IEA

Further genes annotated to more specific terms (40):
- AIR1 (TRAMP complex RNA-binding subunit)
- AIR2 (TRAMP complex RNA-binding subunit)
- CSL4 (exosome non-catalytic core subunit CSL4)
- DIS3 (exosome catalytic subunit DIS3)
- EFG1 (Efg1p)
- GBP2 (single-stranded telomeric DNA-binding/mRNA-binding protein)
- HRB1 (mRNA-binding protein)
- JHD2 (histone demethylase)
- LRP1 (Lrp1p)
- MLP1 (Mlp1p)
- MPP6 (Mpp6p)
- MRD1 (RNA-binding ribosome biosynthesis protein MRD1)
- MTR3 (exosome non-catalytic core subunit MTR3)
- MTR4 (ATP-dependent RNA helicase MTR4)
- NAB3 (Nab3p)
- NAM7 (ATP-dependent RNA helicase NAM7)
- NMD2 (Nmd2p)
- NRD1 (Nrd1 complex RNA-binding subunit)
- PAP2 (non-canonical poly(A) polymerase PAP2)
- PRP18 (mRNA splicing protein PRP18)
- RAI1 (decapping nuclease)
- RAT1 (ssRNA exonuclease RAT1)
- RNP1 (Rnp1p)
- RRP4 (exosome non-catalytic core subunit RRP4)
- RRP40 (exosome non-catalytic core subunit RRP40)
- RRP42 (exosome non-catalytic core subunit RRP42)
- RRP43 (exosome non-catalytic core subunit RRP43)
- RRP45 (exosome non-catalytic core subunit RRP45)
- RRP46 (exosome non-catalytic core subunit RRP46)
- RRP6 (exosome nuclease subunit RRP6)
- RRT5 (Rrt5p)
- SAC3 (Sac3p)
- SBP1 (Sbp1p)
- SGN1 (Sgn1p)
- SKI6 (exosome non-catalytic core subunit SKI6)
- SUS1 (Sus1p)
- SWT1 (mRNA-processing endoribonuclease)
- THP1 (Thp1p)
- TRF5 (non-canonical poly(A) polymerase TRF5)
- UPF3 (Upf3p)

Identifier: GO:0071025
Synonyms: aberrant RNA catabolic process; RNA quality control
Parent terms: is a RNA catabolic process
Child terms with annotated genes: cytoplasmic RNA surveillance (3); nuclear RNA surveillance (37); tRNA surveillance (16)
